# host cell

Organism: Rattus norvegicus
Source: Gene Ontology annotations
Aspect: cellular component
Evidence codes: IEA electronic annotation

A cell within a host organism. Includes the host plasma membrane and any external encapsulating structures such as the host cell wall and cell envelope.

Genes annotated directly: located in, IEA (7):
- Dync1i1 (dynein cytoplasmic 1 intermediate chain 1)
- Dynlt1 (dynein light chain Tctex-type 1)
- Kpna2 (karyopherin subunit alpha 2)
- Kpna2l1 (karyopherin subunit alpha 2 like 1)
- Kpna6 (karyopherin subunit alpha 6)
- LOC120097805 (uncharacterized LOC120097805)
- LOC134484954 (uncharacterized LOC134484954)

Identifier: GO:0043657
Parent terms: is a host cellular component
